Organism: Rattus norvegicus
Source: Gene Ontology annotations
Aspect: cellular component
Evidence codes: IBA biological aspect of ancestor; IEA electronic annotation; ISO sequence orthology

Genes annotated directly (5):
- Sf3a1 (splicing factor 3A subunit 1): part of, IBA; IEA; ISO
- U2af2 (U2 small nuclear RNA auxiliary factor 2): part of, IEA; ISO
- LOC120099250 (U1 small nuclear ribonucleoprotein C-like): part of, IEA
- Ddx42 (DEAD-box helicase 42): part of, ISO
- Snrpc (small nuclear ribonucleoprotein polypeptide C): part of, IEA

Genes annotated directly: part of, IBA (12):
- Snrpn (small nuclear ribonucleoprotein polypeptide N)
- Luc7l1 (LUC7 pre-mRNA splicing factor like 1)
- LOC120100604 (small nuclear ribonucleoprotein G-like)
- Sf3a2 (splicing factor 3A subunit 2)
- Snrnp70 (small nuclear ribonucleoprotein U1 subunit 70)
- Luc7l2 (LUC7 pre-mRNA splicing factor like 2)
- Snrpg (small nuclear ribonucleoprotein polypeptide G)
- Snrpgl1 (small nuclear ribonucleoprotein polypeptide G like 1)
- Sf3b1 (splicing factor 3b, subunit 1)
- Prpf39 (pre-mRNA processing factor 39)
- Lsm7 (LSM7 homolog, U6 small nuclear RNA and mRNA degradation associated)
- Snrpb (small nuclear ribonucleoprotein polypeptides B and B1)

GO term: U2-type prespliceosome
A spliceosomal complex that is formed by association of the 5' splice site with the U1 snRNP, while the branch point sequence is recognized by the U2 snRNP. The prespliceosome includes many proteins in addition to those found in the U1 and U2 snRNPs. Commitment to a given pair of 5' and 3' splice sites occurs at the time of prespliceosome formation.
Identifier: GO:0071004
Synonyms: major prespliceosome
Parent terms: is a U2-type spliceosomal complex; is a prespliceosome
